Disease: fibrous histiocytoma
Species: Homo sapiens
Database: Rat Genome Database disease ontology annotations
Description: A benign tumor composed, wholly or in part, of cells with the morphologic characteristics of HISTIOCYTES and with various fibroblastic components. Fibrous histiocytomas can occur anywhere in the body. When they occur in the skin, they are called dermatofibromas or sclerosing hemangiomas. (From DeVita Jr et al., Cancer: Principles & Practice of Oncology, 5th ed, p1747)
Identifier: DOID:4415
Synonyms: Benign Fibrous Histiocytomas; Cutaneous Histiocytoma; Cutaneous Histiocytomas; Dermatofibroma; Dermatofibromas; Fibrous Histiocytomas
Parent terms: is a histiocytoma
Child terms with annotated genes: diaphyseal medullary stenosis with malignant fibrous histiocytoma (1)
Evidence codes: EXP inferred from experiment; IEP expression pattern

Genes annotated directly (2):
- MMP21 (matrix metallopeptidase 21): EXP from CTD PMID:16984259
- MFHAS1 (multifunctional ROCO family signaling regulator 1): IEP PMID:9973190

Further genes annotated to more specific terms (1):
MTAP
